# MOG-G-CCM

Organism: Homo sapiens
Source: Harmonizome dataset Sanger Dependency Map Cancer Cell Line Proteomics
Set type: cell line
Association: gene-cell line associations by differential expression of genes across cell lines
Measurement: protein expression by mass spectrometry

cell line derived from Glioma Tumour (Cell Model Passports, SIDM00532)

Higher abundance (100):
ASL, STX12, CRTAP, PTGFRN, SMAD5, POFUT2, SH3GLB1, SH3GL1, CNN1, GOLGA4, MALT1, DDX55, P3H3, COL6A2, CALD1, GCLM, NDC1, PPP1CB, SARM1, MYDGF, SEC13, HACD3, TNC, PEA15, TP53BP1,
DPYSL3, ARF4, SPARC, PGM3, ATP2B4, NUMBL, GEMIN4, TAGLN, CALU, LOC105371637, PURB, ARFGAP1, FBLIM1, CLIC4, THY1, CYP51A1, YIPF5, P3H1, PPM1L, MAP7D1, UBXN6, ABHD6, MFSD1, SEC24A, HIRIP3,
SERPINB6, MUC20, TCEAL3, CAPZA2, RPS10P5, KANK2, CUL4B, TLN1, MRC2, BRD8, MAP4, PEX16, PLOD3, PRDX4, GLB1, MAN1B1, RPUSD2, LRP1, RABAC1, PGRMC1, ZKSCAN2, SEC23A, CAPZB, PIP5K1C, MTF2,
HMMR, CAND2, LOXL1, PRAF2, MYLK, LCMT1, GBE1, XRN1, NDFIP1, FKBP9, PAK1IP1, YKT6, TRIOBP, RAB23, AMPD2, RAB30, RALGPS2, BRD3, ARHGAP4, SEC24D, COL6A1, PBXIP1, H6PD, MED26, PLOD1

Lower abundance (98):
- ADGRE5 (adhesion G protein-coupled receptor E5)
- AIRIM (AFG2 interacting ribosome maturation factor)
- ARL6IP1 (ARL6 interacting reticulophagy regulator 1)
- BAK1 (BCL2 antagonist/killer 1)
- BOP1 (BOP1 ribosomal biogenesis factor)
- C1D (C1D nuclear receptor corepressor)
- C8orf88 (chromosome 8 open reading frame 88)
- CCDC167 (coiled-coil domain containing 167)
- CCDC86 (coiled-coil domain containing 86)
- CEBPZ (CCAAT enhancer binding protein zeta)
- CHAF1B (chromatin assembly factor 1 subunit B)
- CRNKL1 (crooked neck pre-mRNA splicing factor 1)
- CSTF2T (cleavage stimulation factor subunit 2 tau variant)
- DDX21 (DExD-box helicase 21)
- DDX5 (DEAD-box helicase 5)
- DENND2A (DENN domain containing 2A)
- DHX15 (DEAH-box helicase 15)
- DSTYK (dual serine/threonine and tyrosine protein kinase)
- EBNA1BP2 (EBNA1 binding protein 2)
- EIF1AD (eukaryotic translation initiation factor 1A domain containing)
- FADS1 (fatty acid desaturase 1)
- FTSJ3 (FtsJ RNA 2'-O-methyltransferase 3)
- GNL2 (G protein nucleolar 2)
- GRSF1 (G-rich RNA sequence binding factor 1)
- GTF3C1 (general transcription factor IIIC subunit 1)
- GTF3C3 (general transcription factor IIIC subunit 3)
- GTPBP4 (GTP binding protein 4)
- HMG20A (high mobility group 20A)
- HSPD1 (heat shock protein family D (Hsp60) member 1)
- KAT8 (lysine acetyltransferase 8)
- KCNH1 (potassium voltage-gated channel subfamily H member 1)
- KIF18A (kinesin family member 18A)
- KLF16 (KLF transcription factor 16)
- L2HGDH (L-2-hydroxyglutarate dehydrogenase)
- LEO1 (LEO1 component of Paf1/RNA polymerase II complex)
- LOC101929355
- LRCH4 (leucine rich repeats and calponin homology domain containing 4)
- LRIF1 (ligand dependent nuclear receptor interacting factor 1)
- LRWD1 (leucine rich repeats and WD repeat domain containing 1)
- LYN (LYN proto-oncogene, Src family tyrosine kinase)
- MAX (MYC associated transcriptional regulator X)
- MICAL3 (microtubule associated monooxygenase, calponin and LIM domain containing 3)
- MIPEP (mitochondrial intermediate peptidase)
- MORC2 (MORC family CW-type zinc finger 2)
- MPHOSPH6 (M-phase phosphoprotein 6)
- MRPL46 (mitochondrial ribosomal protein L46)
- MRPS35 (mitochondrial ribosomal protein S35)
- MRTO4 (MRT4 homolog, ribosome maturation factor)
- MTHFD2 (methylenetetrahydrofolate dehydrogenase (NADP+ dependent) 2, methenyltetrahydrofolate cyclohydrolase)
- NAA25 (N-alpha-acetyltransferase 25, NatB auxiliary subunit)
- NCAPG (non-SMC condensin I complex subunit G)
- NELFCD (negative elongation factor complex member C/D)
- NFATC2IP (nuclear factor of activated T cells 2 interacting protein)
- NIFK (nucleolar protein interacting with the FHA domain of MKI67)
- NKRF (NFKB repressing factor)
- NOA1 (nitric oxide associated 1)
- NOL7 (nucleolar protein 7)
- NOP2 (NOP2 nucleolar protein)
- NUCLEOLIN (nucleolin multifunctional protein)
- NUP210 (nucleoporin 210)
- PDCD11 (programmed cell death 11)
- PES1 (pescadillo ribosomal biogenesis factor 1)
- PIGO (phosphatidylinositol glycan anchor biosynthesis class O)
- PLS1 (plastin 1)
- PNN (pinin, desmosome associated protein)
- PNPT1 (polyribonucleotide nucleotidyltransferase 1)
- POLR3D (RNA polymerase III subunit D)
- PRR3 (proline rich 3)
- PVOP2 (Pelvic organ prolapse, susceptibility to, 2)
- RABGGTA (Rab geranylgeranyltransferase subunit alpha)
- RBM34 (RNA binding motif protein 34)
- RBM47 (RNA binding motif protein 47)
- REXO4 (RNA exonuclease 4)
- RPL7L1 (ribosomal protein L7 like 1)
- RREB1 (ras responsive element binding protein 1)
- RRP15 (ribosomal RNA processing 15 homolog)
- RSL1D1 (ribosomal L1 domain containing 1)
- SF3B6 (splicing factor 3b subunit 6)
- SIX1 (SIX homeobox 1)
- SLFN5 (schlafen family member 5)
- SRSF5 (serine and arginine rich splicing factor 5)
- SRSF6 (serine and arginine rich splicing factor 6)
- SRSF7 (serine and arginine rich splicing factor 7)
- SUPV3L1 (Suv3 like RNA helicase)
- TCF20 (transcription factor 20)
- TMEM98 (transmembrane protein 98)
- TONSL (tonsoku like, DNA repair protein)
- TOP2A (DNA topoisomerase II alpha)
- TRAPPC6B (trafficking protein particle complex subunit 6B)
- TTC38 (tetratricopeptide repeat domain 38)
- TTN (titin)
- UBE2G2 (ubiquitin conjugating enzyme E2 G2)
- UTP18 (UTP18 small subunit processome component)
- WDR43 (WD repeat domain 43)
- XAB2 (XPA binding protein 2)
- ZCCHC8 (zinc finger CCHC-type containing 8)
- ZDHHC13 (zDHHC palmitoyltransferase 13)
- ZNF512 (zinc finger protein 512)

Link: https://cellmodelpassports.sanger.ac.uk/passports/SIDM00532
